Organism: Xenopus tropicalis
Source: Gene Ontology annotations
Aspect: biological process
Evidence codes: IBA biological aspect of ancestor

Genes annotated directly (2):
- marchf1 (membrane associated ring-CH-type finger 1): involved in, IBA
- marchf8 (membrane associated ring-CH-type finger 8): involved in, IBA

Further genes annotated to more specific terms (7):
ctse LOC105948244 mhc2-dab LOC108645255 mhc2-dcb mhc2-daa mhc2-dma

GO term: antigen processing and presentation of peptide antigen via MHC class II
The process in which an antigen-presenting cell expresses a peptide antigen on its cell surface in association with an MHC class II protein complex. The peptide antigen is typically, but not always, processed from a whole protein.
Identifier: GO:0002495
Synonyms: peptide antigen processing and presentation via MHC class II
Parent terms: is a antigen processing and presentation of peptide or polysaccharide antigen via MHC class II; is a antigen processing and presentation of peptide antigen
Child terms with annotated genes: peptide antigen assembly with MHC class II protein complex (6); antigen processing and presentation of exogenous peptide antigen via MHC class II (7)
